microRNA set: NUAK1
Species: Homo sapiens
Database: miEAA, miRTarBase mature

microRNAs (7):
hsa-miR-93-5p hsa-miR-1-3p hsa-miR-770-5p hsa-miR-556-3p hsa-miR-186-5p hsa-miR-26a-5p hsa-miR-211-5p
